epidermolysis bullosa with congenital localized absence of skin and deformity of nails
Homo sapiens, GenCC gene-disease validity submissions

Identifier: MONDO:0007557

Genes (1):
- COL7A1 (collagen type VII alpha 1 chain): strong (autosomal dominant, Genomics England PanelApp); strong (autosomal recessive, Labcorp Genetics (formerly Invitae)) PMID:16484981 PMID:16971478; definitive (autosomal dominant, G2P) PMID:8618021
